Organism: Homo sapiens
Source: Gene Ontology annotations
Aspect: biological process
Evidence codes: IDA direct assay; IEA electronic annotation; IMP mutant phenotype; TAS traceable author statement

Genes annotated directly (3):
- HOMER1 (homer scaffold protein 1): involved in, TAS PMID:9808459
- GRM1 (glutamate metabotropic receptor 1): involved in, IMP PMID:24603153; IEA
- GRM5 (glutamate metabotropic receptor 5): involved in, IDA (occurs in dendrite; has input GRM5) PMID:24012003; TAS PMID:7908515; IEA

GO term: phospholipase C-activating G protein-coupled glutamate receptor signaling pathway
A phospholipase C-activating G protein-coupled receptor signaling pathway initiated by glutamate binding to its receptor on the surface of a target cell, and ending with the regulation of a downstream cellular process, e.g. transcription.
Identifier: GO:0007206
Parent terms: is a phospholipase C-activating G protein-coupled receptor signaling pathway; is a G protein-coupled glutamate receptor signaling pathway
